Organism: Xenopus tropicalis
Source: Gene Ontology annotations
Aspect: molecular function
Evidence codes: IBA biological aspect of ancestor; IEA electronic annotation

Genes annotated directly (3):
- dpp3 (dipeptidyl-peptidase 3): enables, IEA
- ermp1 (endoplasmic reticulum metallopeptidase 1): enables, IEA
- metap2 (methionyl aminopeptidase 2): enables, IBA

Further genes annotated to more specific terms (53):
agbl1, agbl2, agbl3, agbl4, agbl5, agtpbp1, anpep, aopep, bend5, cndp1, cndp2, cpa1, cpa3, cpa6, cpb1, cpb2, cpd, cpe, cpm, cpn1, cpo, cpo.2, cpo.4, cpq, cpxm1,
cpxm2, cpz, darmin, dpep1, dpep2, enpep, erap1, folh1, klf7, lap3, lnpep, LOC100489361, LOC100490370, LOC105947369, lta4h, lvrn, metap1, metap1d, naalad2, npepl1, npepps, pepd, rnpep, rnpepl1, trhde,
xpnpep1, xpnpep2, xpnpep3

GO term: metalloexopeptidase activity
Catalysis of the hydrolysis of a peptide bond not more than three residues from the N- or C-terminus of a polypeptide chain by a mechanism in which water acts as a nucleophile, one or two metal ions hold the water molecule in place, and charged amino acid side chains are ligands for the metal ions.
Identifier: GO:0008235
Parent terms: is a metallopeptidase activity; is a exopeptidase activity
Child terms with annotated genes: metallocarboxypeptidase activity (28); metalloaminopeptidase activity (20); metallodipeptidase activity (6)
